Gene set: histone methylation (GO:0016571)
Species: Danio rerio
Database: FishEnrichr library GO Biological Process GeneRIF Predicted zscore
Set type: genes predicted for the term from their co-expression with genes already linked to it

Genes (98):
- akap12b (A-kinase anchoring protein 12b)
- alcamb (activated leukocyte cell adhesion molecule b)
- apela (apelin receptor early endogenous ligand)
- arf1 (ARF GTPase 1)
- arf5 (ADP-ribosylation factor 5)
- asb11 (ankyrin repeat and SOCS box containing 11)
- aurka (aurora kinase A)
- brd2a (bromodomain containing 2a)
- ccnd1 (cyclin D1)
- ccne1 (cyclin E1)
- cdc25b (cell division cycle 25B)
- cdk9 (cyclin dependent kinase 9)
- cdt1 (chromatin licensing and DNA replication factor 1)
- cenpw (centromere protein W)
- cers2b (ceramide synthase 2b)
- chd7 (chromodomain helicase DNA binding protein 7)
- ctcf (CCCTC-binding factor (zinc finger protein))
- cxcr4a (C-X-C motif chemokine receptor 4a)
- cyp26a1 (cytochrome P450 family 26 subfamily A member 1)
- ddx27 (DEAD-box helicase 27)
- ddx39ab (DExD-box helicase 39Ab)
- dhfr (dihydrofolate reductase)
- dkc1 (dyskerin pseudouridine synthase 1)
- dld (deltaD)
- dtl (denticleless E3 ubiquitin protein ligase adapter)
- dvl2 (dishevelled segment polarity protein 2)
- eif4ebp3l (eukaryotic translation initiation factor 4E binding protein 3, like)
- elavl1a (ELAV like RNA binding protein 1a)
- esco2 (establishment of sister chromatid cohesion N-acetyltransferase 2)
- etv4 (ETS variant transcription factor 4)
- foxh1 (forkhead box H1)
- foxi1 (forkhead box i1)
- gdf3 (growth differentiation factor 3)
- gna13b (G protein subunit alpha 13b)
- gpc4 (glypican 4)
- gspt1l (G1 to S phase transition 1, like)
- hcfc1a (host cell factor C1a)
- hdac1 (histone deacetylase 1)
- her1 (hairy-related 1)
- her7 (hairy and enhancer of split related-7)
- id1 (inhibitor of DNA binding 1, HLH protein)
- igf2bp1 (insulin like growth factor 2 mRNA binding protein 1)
- itga5 (integrin subunit alpha 5)
- kri1 (KRI1 homolog)
- lbr (lamin B receptor)
- mapk14a (mitogen-activated protein kinase 14a)
- metap2b (methionyl aminopeptidase 2b)
- msna (moesin a)
- mych (myelocytomatosis oncogene homolog)
- ncaph (non-SMC condensin I complex, subunit H)
- nipblb (NIPBL cohesin loading factor b)
- nolc1 (nucleolar and coiled-body phosphoprotein 1)
- nucleolin (nucleolin multifunctional protein)
- panx1a (pannexin 1a)
- pcna (proliferating cell nuclear antigen)
- pes1 (pescadillo ribosomal biogenesis factor 1)
- pias4a (protein inhibitor of activated STAT, 4a)
- pip5k1aa (phosphatidylinositol-4-phosphate 5-kinase, type I, alpha, a)
- plrg1 (pleiotropic regulator 1)
- pou5f3 (POU domain, class 5, transcription factor 3)
- prim1 (DNA primase subunit 1)
- prps1a (phosphoribosyl pyrophosphate synthetase 1A)
- ptbp1a (polypyrimidine tract binding protein 1a)
- rac1a (Rac family small GTPase 1a)
- rap1aa (RAP1A, member of RAS oncogene family a)
- rarab (retinoic acid receptor, alpha b)
- ror2 (receptor tyrosine kinase-like orphan receptor 2)
- ryk (receptor like tyrosine kinase)
- sae1 (SUMO1 activating enzyme subunit 1)
- sall4 (spalt-like transcription factor 4)
- selenoh (selenoprotein H)
- sfrp1a (secreted frizzled-related protein 1a)
- slc16a1b (solute carrier family 16 member 1b)
- slc43a1a (solute carrier family 43 member 1a)
- smarca4a (SWI/SNF related BAF chromatin remodeling complex subunit ATPase 4a)
- smo (smoothened, frizzled class receptor)
- snai1a (snail family zinc finger 1a)
- snu13b (SNU13 homolog, small nuclear ribonucleoprotein b (U4/U6.U5))
- snw1 (SNW domain containing 1)
- sox11b (SRY-box transcription factor 11b)
- sox19a (SRY-box transcription factor 19a)
- sox3 (SRY-box transcription factor 3)
- sp5l (Sp5 transcription factor-like)
- ssrp1a (structure specific recognition protein 1a)
- stm (starmaker)
- tbx16 (T-box transcription factor 16)
- tcf3a (transcription factor 3a)
- tdgf1 (teratocarcinoma-derived growth factor 1)
- tor1 (torsin family 1)
- tp53 (tumor protein p53)
- ttk (ttk protein kinase)
- uhrf1 (ubiquitin-like with PHD and ring finger domains 1)
- utp25 (UTP25 small subunit processor component)
- vangl2 (VANGL planar cell polarity protein 2)
- vgll4l (vestigial like 4 like)
- vox (ventral homeobox)
- vrtn (vertebrae development associated)
- ybx1 (Y box binding protein 1)
